Organism: Homo sapiens
Source: Enrichr library Rummagene kinases
Set type: gene sets mined from supplementary tables of open-access papers
Resource: https://rummagene.com/

Genes (391):
EFTUD2, PPM1D, KRTAP9-9, NT5C3B, MTMR4, KRTAP9-3, PYY3, APOH, MILR1, SLC4A1, NPEPPS, LPO, WNT9B, KRTAP4-3, HOXB3, AXIN2, MRPS23, KRTAP9-4, INTS2, ACBD4, DHX8, VMP1, BPTF, COA3, SUPT4H1,
SMARCE1, MRC2, PSMD12, TOM1L1, KRTAP16-1, UBTF, TTLL6, KRTAP4-5, LRRC37A2, ITGA2B, ODAD4, CA10, KRT24, VPS25, CCR7, MPO, DDX5, ACLY, SCPEP1, COPZ2, MEOX1, KRT13, BECN1, SCRN2, TUBG2,
DDX42, PHB1, EFCAB3, TBKBP1, PCTP, SPATA20, CCDC47, NSF, KRTAP3-3, LRRC46, TACO1, MYL4, KRT20, MBTD1, HCRT, TBX4, KRT36, ARL4D, TMEM100, MMD, SKAP1, STRADA, CCR10, BRIP1, KRT26,
MSL1, HAP1, MAPT, HOXB6, SMURF2, UBE2Z, PECAM1, RAMP2, RPL27, HSPB9, KRTAP9-7, KRT16, CYB561, HSF5, HOXB8, DHX40, PNPO, RETREG3, DYNLL2, TMEM106A, CSH1, HOXB4, NAGS, FKBP10, RAD51C,
BCAS3, HEXIM1, OR4D2, RPRML, CNTNAP1, CSHL1, SEPTIN4, DCAKD, METTL2A, ABI3, TNS4, RARA, KCNH4, PSMC5, PDK2, CACNA1G, CCDC43, KRTAP1-1, DLX4, SRSF1, TLK2, HIGD1B, KLHL10, TMEM101, LRRC37B,
GIP, NOL11, TMEM92, EPX, KRTAP1-3, HSD17B1, VEZF1, GJC1, GHDC, CASC3, ZNF652, SLC25A39, HOXB2, PLEKHM1, STAT5A, CALCOCO2, KANSL1, DNAJC7, ANKRD40CL, CACNG1, LIMD2, GFAP, NME1-NME2, YPEL2, GDPD1,
ITGA3, KRTAP1-5, PYY, NAGLU, DCAF7, COX11, RUNDC1, RAB5C, HLF, CRHR1, HROB, GOSR2, LRRC37A, KRTAP17-1, ATP6V0A1, KRTAP4-6, GAST, APPBP2, TOB1, PITPNC1, KRT33A, CDC27, SMG8, FTSJ3, KRT12,
EPN3, MED24, KRT28, NME2P1, NKIRAS2, TRIM37, CDK5RAP3, KRTAP9-6, HOXB9, MPP3, AKAP1, SPATA32, SPAG9, PPP1R9B, ARHGAP27, MPP2, ASB16, FZD2, RSAD1, ICAM2, POLG2, TBX21, KLHL11, ATXN7L3, HDAC5,
EZH1, CAVIN1, ANKRD40, THRA, CSF3, MRPL27, STAT3, EME1, MAP3K3, KRT25, KIF2B, NBR1, TOP2A, NGFR, KRTAP9-2, SNF8, ACSF2, XYLT2, P3H4, TUBG1, ANKFN1, WNK4, KRTAP9-8, PLCD3, KCNH6,
CSH2, CNTD1, NOG, CUEDC1, SPPL2C, CBX1, ZNF385C, RAPGEFL1, KAT2A, RNFT1, KPNB1, MAP3K14, GJD3, SOST, TBX2, EIF1, HOXB7, CACNG5, CLTC, FAM117A, OSBPL7, DHX58, HEATR6, CHAD, USP32,
KRTAP3-1, CEP95, GRN, METTL2B, MED13, FMNL1, PTRH2, SGCA, LRRC37A3, KRT9, IFI35, GH1, KRT15, UTP18, GPATCH8, USP6, SP6, GSDMA, PSMC3IP, MLX, VAT1, KRT17, SPOP, CD79B, KRT14,
KRTAP2-1, B4GALNT2, KRTAP2-3, RPS6KB1, RGS9, GNA13, MRPL10, HOXB13, LUC7L3, PRR29, PRR11, PRR15L, HOXB1, G6PC1, STAT5B, G6PC3, AARSD1, HEXIM2, AOC3, KRT222, KRT39, PPM1E, SNX11, CFAP97D1, TMUB2,
PSME3, MKS1, DNAAF19, TEX2, KIF18B, DLX3, LRRC3C, KRTAP4-12, SP2, JUP, OR4D1, IGF2BP1, CD300LG, KRT23, CACNG4, PPY, TANC2, TUBD1, BRCA1, PSMD3, COASY, WNT3, RUNDC3A, ITGB3, WIPF2,
NMT1, KRTAP4-1, TEX14, NXPH3, KRTAP4-11, ETV4, LINC02210-CRHR1, PTGES3L-AARSD1, SCN4A, ACE, TSPOAP1, C1QL1, STXBP4, KAT7, ADAM11, CA4, CHCT1, SMARCD2, KRTAP1-4, PLEKHH3, KRTAP4-7, MARCHF10, NME2, GNGT2, TRIM25,
GH2, KRTAP2-4, TAC4, NME1, SKA2, RND2, COL1A1, COIL, MEIOC, DUSP3, KRTAP2-2, KRT10, IGFBP4, AOC2, CEP112, LRRC59, KRT32, WFIKKN2, MSI2, FAM171A2, SLC35B1, NR1D1, ATP5MC1, LSM12, KRT27,
KRT19, PRKCA, HELZ, KRT40, DGKE, KRT35, RNF43, SAMD14, NFE2L1, ERN1, CDC6, CNP, PHOSPHO1, MYCBPAP, ABCC3, HOXB5

Gene list: PMC5189935-pmed.1002201.s013.xlsx-HR-HER2- Deletion-17Q21 31 ERBB2
Study: PMC5189935
